Organism: Candida albicans SC5314
Source: Gene Ontology annotations
Aspect: molecular function
Evidence codes: IBA biological aspect of ancestor; IEA electronic annotation

Genes annotated directly (2):
- CAALFM_C210060CA (putative pantetheine-phosphate adenylyltransferase): enables, IBA
- CAALFM_C505130CA: enables, IEA; IBA

GO term: dephospho-CoA kinase activity
Catalysis of the reaction: 3'-dephospho-CoA + ATP = ADP + CoA + 2 H+.
Identifier: GO:0004140
Parent terms: is a kinase activity; is a phosphotransferase activity, alcohol group as acceptor
